GO term: histone H3R8 arginine deiminase activity
Species: Macaca mulatta
Database: Gene Ontology annotations
Description: Catalysis of the reaction: H2O + histone H3 L-arginyl (position 8)= histone H3 L-citrullyl (position 8) + NH4+, resulting in histone H3 citrullination at position 8.
Identifier: GO:0140796
Synonyms: H3-R8 citrullination; histone H3-R8 arginine deiminase activity; histone-arginine deiminase activity (H3-R8 specific)
Parent terms: is a histone H3 arginine deiminase activity
Aspect: molecular function
Evidence codes: IEA electronic annotation

Genes annotated directly (1):
- PADI4 (peptidyl arginine deiminase 4): enables, IEA
